# familial temporal lobe epilepsy 3

Organism: Danio rerio
Source: Alliance of Genome Resources disease annotations
Evidence codes: IEA electronic annotation

A temporal lobe epilepsy characterized by simple or complex partial seizures often accompanied by intense feelings of deja or altered awareness and that has material basis in variation in the chromosome region 4q13.2-q21.3.

Associated genes (1):
- abcb4 (ATP binding cassette subfamily B member 4): marker via orthology, IEA based on ABCB1 (Hsa)

Identifier: DOID:0060750
Synonyms: epilepsy, familial mesial temporal lobe; ETL3; FMTLE
Parent terms: is a autosomal dominant disease; is a temporal lobe epilepsy; is a Drug Resistant Epilepsy
